Organism: Xenopus tropicalis
Source: Gene Ontology annotations
Aspect: molecular function
Evidence codes: IBA biological aspect of ancestor; IEA electronic annotation

Genes annotated directly (4):
- dedd2 (death effector domain containing 2): contributes to, IBA
- grin1: enables, IEA | contributes to, IBA
- grin3a: enables, IEA
- grin3b: contributes to, IBA

Genes annotated directly: enables, IEA; IBA (4):
grin2b, grin2d, grin2a, grin2c

GO term: NMDA glutamate receptor activity
A cation channel that opens in response to binding by extracellular glutmate, but only if glycine or D-serine is also bound and the membrane is depolarized. Voltage gating is indirect, due to ejection of bound magnesium from the pore at permissive voltages.
Identifier: GO:0004972
Synonyms: N-methyl-D-aspartate selective glutamate receptor activity; NMDA receptor
Parent terms: is a glutamate-gated receptor activity; is a voltage-gated monoatomic ion channel activity
